# ZGPAT (zinc finger CCCH-type and G-patch domain containing)

Organism: Homo sapiens
Source: ChEA3, Enrichr query co-occurrence library
Content: the 300 genes that most often appear with the factor in gene lists submitted for enrichment analysis

Co-occurring genes (299):
LIME1 NCOA3 ARFRP1 PXDN PKN1 PPDPF DDR2 PDLIM7 BRAT1 HOOK2 FOS DNPEP PLEC BHLHE40 RTEL1 ADRM1 LMNA POLR1G CEBPB TPD52L2 ZNF512B UCKL1 EPRS1 SLC2A4RG HELZ2
PHGDH SPHK2 EIF6 SNAPC4 E4F1 STMN3 PRKCSH GMEB2 PFKFB3 FAM193B SRCAP PRNP ATXN2L SIPA1 STIP1 H2AX DDOST ARHGEF2 COLEC11 PRXL2A DBN1 FANCA MRPL4 ASPSCR1 CIRBP
ARFGAP3 RAVER1 ZMIZ1 SRRT CTSD AGPAT2 ATP5F1D PPP1R15A PFKL KRI1 CSTB PPAN OGFR RABEP2 TYK2 HDAC7 PPP1R12C HYOU1 ARHGAP45 TMEM132A FOXO1 TTYH3 LRIG1 DNAJC5 ERRFI1
FADS1 CBX7 EGR1 STAT1 FOSL2 EIF3G GPR137 ACAP3 FURIN TRIB1 GRK6 SBNO2 INF2 ZBTB40 ESRRA NCOR2 PDPK1 VSIG2 SCRIB EEF1A2 DVL1 ZSWIM8 NR5A1 BAD LFNG
GPSM1 MRTFA NOTCH1 PHRF1 CDC37 PIGQ LRRC45 ITM2C SH2B1 RHOT2 FKBP2 ZBTB46 KCNH4 MED16 MRPL41 SLC44A2 IRF3 TNFRSF14 AGRN CPNE1 EFNA2 NUDT22 MIB2 BCL9L ZFP36L1
SNRNP70 INTS1 RAB24 SEC14L2 DIDO1 SDF4 DNMT1 CHD6 CEP250 S100A10 PTPN1 ORMDL3 ATAD3A NUCB1 PMPCA CTSA SMAD3 SMAD7 CDKN1A ASXL1 IRF1 ZC3H3 CLEC16A SMIM29 STAT3
KEAP1 SON GDF15 LRCH4 CAPN10 FUBP1 CCNL2 MELTF ASCC2 SRRM2 PSMB8 GLS2 NOTCH2 MRPS12 NFIL3 MACROD1 ATG4D CEP131 CLCN7 PSMB9 PRR7 TSSC4 RPS19BP1 FDPS MAD1L1
LENG8 FBRS ICAM1 WDR6 CXXC1 SEC16A PRKD2 VCL ATF4 CCDC86 DPP7 TRAF3 HGS AKAP8L MIER1 WSB1 SEC24C ABCB1 CCDC88B JUN SLC37A4 SQSTM1 COASY DGKZ LAMA5
TNK2 NEURL1 SLC35H1 GPS1 RPL3 CTDSP2 PUF60 FTH1 ADA TSC22D4 PNKP AMT PGAP3 DDX41 TMEM259 PRMT7 AURKB CPEB4 CCL2 BOP1 BRWD1 PLCB3 IL6ST NFKBIL1 SPRED2
RPAP1 IQGAP1 POLR2E NDUFS7 GC MRPS7 DCXR INTS11 LITAF NAGLU MXD3 USF1 RUSC1 PRR14 WDR18 SART1 PTP4A3 IQCE NUMA1 TRRAP HIF3A SPSB3 SLC25A28 ABCA7 TXNIP
SCAF1 UBA7 PLAU PRPF19 LAMC1 SGK1 CAVIN1 KHSRP RNASEH1P1 DOCK9 MAPK8IP3 SEC14L3 SH3GL1 VEGFB POLRMT GPC1 CARD11 GRWD1 PCNX3 SLC7A6 NFKB1 PUSL1 FBF1 ANKRD11 GRN
RPS6KA2 CD2BP2 ERBB2 SLC16A3 RRBP1 NCOA5 OSER1 SOX4 DOK3 EEF1D DALRD3 RARA FBH1 RALY RBCK1 TCEA2 TBC1D10B CDK10 MBD3 NUSAP1 S100A11 PLXNB1 NCLN GNPDA1
